# protein catabolic process

Organism: Sus scrofa
Source: Gene Ontology annotations
Aspect: biological process
Further genes annotated only to more specific terms: 568
Evidence codes: IBA biological aspect of ancestor; IDA direct assay; IEA electronic annotation; ISS sequence or structural similarity

The chemical reactions and pathways resulting in the breakdown of a protein by the destruction of the native, active configuration, with or without the hydrolysis of peptide bonds.

Genes annotated directly (2):
- CAPN3 (calpain 3): involved in, ISS
- CAST (calpastatin): acts upstream of or within, IDA PMID:11673859

Genes annotated directly: involved in, IEA (56):
ADAMTS12, ADAMTS7, AFG3L2, BLOC1S2, CASP3, CASP7, CBLC, CHEK2, CLPP, CUL2, CUL3, DDI1, DENND3, FAP, GBA1, GZMA, GZMB, HTRA2, IDE, KLHL2, LONP1, LONP2, LRSAM1, MALT1, MDM2,
MMP14, MMP3, NOTCH1, NPLOC4, PDLIM2, PSMA1, PSMA2, PSMA3, PSMA4, PSMA5, PSMA6, PSMA7, PSMA8, PSMB10, PSMB11, PSMB2, PSMB3, PSMB7, PSMB8, PSMB9, RNF123, RNF5, RSC1A1, SIAH1, SLC6A7,
SQSTM1, STUB1, TRIM24, UBR1, UBR2, UTP25

Genes annotated directly: involved in, IBA (14):
ACR, CTSB, CTSC, CTSF, CTSH, CTSO, CTSV, CTSW, CTSZ, DPP7, RSPRY1, TMPRSS15, TMPRSS3, UCHL1

Genes annotated directly: involved in, IBA; IEA (4):
CLPX, CTSK, CTSL, CTSS

Genes annotated directly: involved in, IEA; IBA (5):
- LGMN (legumain)
- UCHL3 (ubiquitin C-terminal hydrolase L3)
- PSMB4 (proteasome 20S subunit beta 4)
- PSMB1 (proteasome 20S subunit beta 1)
- PSMB6 (proteasome 20S subunit beta 6)

Identifier: GO:0030163
Synonyms: cellular protein breakdown; cellular protein catabolic process; cellular protein catabolism; cellular protein degradation; protein breakdown; protein catabolism
Parent terms: is a macromolecule catabolic process; is a protein metabolic process
Child terms with annotated genes: protein quality control for misfolded or incompletely synthesized proteins (22); glycoprotein catabolic process (36); protein catabolic process in the vacuole (10); proteasomal protein catabolic process (363); modification-dependent protein catabolic process (492); low-density lipoprotein particle receptor catabolic process (1); mitochondrial protein catabolic process (5); lipoprotein catabolic process (2); chaperone-mediated autophagy (3); protein catabolic process at synapse (3); insulin catabolic process (3)
